Increased Bone Trabecular Spacing MP:0013630
Mus musculus, Enrichr library MGI Mammalian Phenotype Level 4 2024

Set type: genes associated with a phenotype
Resource: http://www.informatics.jax.org/

Genes (22):
- Acbd5 (acyl-Coenzyme A binding domain containing 5)
- Ano5 (anoctamin 5)
- Bbln (bublin coiled coil protein)
- Ciita (class II transactivator)
- Clec11a (C-type lectin domain family 11, member a)
- Col1a1 (collagen, type I, alpha 1)
- Fgfr3 (fibroblast growth factor receptor 3)
- Gas5 (growth arrest specific 5)
- Gna11 (guanine nucleotide binding protein, alpha 11)
- Idh2 (isocitrate dehydrogenase 2 (NADP+), mitochondrial)
- Ifitm5 (interferon induced transmembrane protein 5)
- Itln1 (intelectin 1 (galactofuranose binding))
- Mecom (MDS1 and EVI1 complex locus)
- Notch2 (notch 2)
- Pls3 (plastin 3 (T-isoform))
- Ppib (peptidylprolyl isomerase B)
- Runx2 (runt related transcription factor 2)
- Slc39a14 (solute carrier family 39 (zinc transporter), member 14)
- Son (Son DNA binding protein)
- Tead3 (TEA domain family member 3)
- THUMPD3-AS1
- Tmem18 (transmembrane protein 18)
